Gene list: germ cell nucleus (GO:0043073)
Species: Caenorhabditis elegans
Database: WormEnrichr library GO Cellular Component GeneRIF
Set type: genes linked to the term through PubMed papers that mention both

Genes (98):
brc-2, cacn-1, cdc-48.1, cdt-1, che-1, cpar-1, cul-2, cul-3, daf-12, daf-16, dao-5, daz-1, dcr-1, dhc-1, dhc-3, dlc-1, dnc-1, dpl-1, drh-3, ego-1, F47G4.4, fbf-1, fbf-2, figl-1, fli-1,
fzy-1, glh-1, glp-1, goa-1, gsp-2, helq-1, his-3, his-71, his-72, hlh-30, hpl-1, hpl-2, hrde-1, htas-1, ifet-1, ima-2, jmjd-5, klp-19, kri-1, let-418, let-60, lin-35, lin-53, lip-1, lrr-1,
mbk-2, mdf-1, mei-1, mel-26, mel-28, mes-4, met-1, met-2, mir-35, morc-1, mrg-1, mut-16, nmy-2, nono-1, nos-1, nos-2, nst-1, ooc-5, pab-1, pgl-1, pie-1, pro-1, pro-2, pro-3, puf-8,
rad-51, rfs-1, rha-1, rsd-2, rsd-6, rsr-2, rtel-1, scc-3, sep-1, set-17, set-2, sir-2.1, spr-5, stip-1, sun-1, tcer-1, teg-1, ten-1, trt-1, uaf-1, ubxn-3, xnd-1, zyg-9
